Organism: Mus musculus (genes given as human orthologs)
Source: Harmonizome dataset MPO Gene-Phenotype Associations
Set type: phenotype
Association: gene-phenotype associations from phenotyping studies of knockout mice
Measurement: association by various assays depending on phenotype

Genes (8):
- APEX1 (apurinic/apyrimidinic endodeoxyribonuclease 1)
- NFKBIA (NFKB inhibitor alpha)
- IL1A (interleukin 1 alpha)
- IL10 (interleukin 10)
- IL10RA (interleukin 10 receptor subunit alpha)
- TNF (tumor necrosis factor)
- IL22 (interleukin 22)
- CASP4 (caspase 4)

Gene set: abnormal circulating interleukin-1 alpha level
anomaly in the amount in the blood of an interleukin-1 subtype that occurs as a membrane-bound pro-protein form that is cleaved by proteases to form a secreted mature form; both membrane-bound and secreted forms of interleukin-1alpha are biologically active (Mammalian Phenotype Ontology, MP_0008637)
Link: http://www.informatics.jax.org/searches/Phat.cgi?id=MP:0008637
